GO term: triose-phosphate isomerase activity
Species: Escherichia coli K-12
Database: Gene Ontology annotations
Description: Catalysis of the reaction: D-glyceraldehyde 3-phosphate = dihydroxyacetone phosphate.
Identifier: GO:0004807
Parent terms: is a intramolecular oxidoreductase activity, interconverting aldoses and ketoses
Aspect: molecular function
Evidence codes: EXP inferred from experiment; IBA biological aspect of ancestor; IDA direct assay; IEA electronic annotation; IMP mutant phenotype

Genes annotated directly (1):
- tpiA (triose-phosphate isomerase): enables, EXP PMID:6092857; IMP PMID:6214548; IDA PMID:8309937; IDA PMID:9442062; 2 more
